Organism: Homo sapiens
Source: Harmonizome dataset HPO Gene-Disease Associations
Set type: phenotype
Association: gene-phenotype associations by mapping disease genes to disease phenotypes
Measurement: association by data aggregation

Genes (875):
AAAS, AARS2, ABAT, ABCC6, ABCD1, ABCD4, ACAD9, ACADM, ACADS, ACADSB, ACE, ACO2, ACTB, ACTG1, ACTG2, ACY1, ADAR, ADAT3, ADGRG1, ADGRV1, ADK, ADSL, AGA, AGGF1, AGT,
AGTR1, AHDC1, AHI1, AIFM1, AIMP1, AIRE, AKT3, ALDH3A2, ALDH7A1, ALG1, ALG13, ALG3, ALS2, ALX3, ALX4, AMER1, AMPD2, AMT, ANK1, ANKRD11, ANOS1, AP1S2, AP3B1, AP4B1, AP4E1,
AP4M1, AP4S1, APOE, APP, ARFGEF2, ARHGAP31, ARID1A, ARID1B, ARL13B, ARNT2, ARSA, ARSL, ARVCF, ARX, ASL, ASNS, ASPM, ASPNAT, ASS1, ASXL1, ATL1, ATP10A, ATP6V0A2, ATP7A, ATP8A2,
ATPAF2, ATR, ATRIP, ATRX, AUH, B3GALNT2, B3GLCT, B3GNT1, B4GALNT1, B9D1, B9D2, BAZ1B, BCAP31, BCKDHA, BCKDHB, BCOR, BCR, BCS1L, BDNF, BLM, BMP15, BMP4, BMPER, BRAF, BRCA2,
BRIP1, BSCL2, BTD, BUB1, BUB1B, BUB3, C12orf57, C19orf12, C2CD3, C9orf72, CA2, CASK, CASR, CC2D2A, CCBE1, CCND2, CD96, CDC6, CDH23, CDK5RAP2, CDKL5, CDON, CDT1, CEP135, CEP152,
CEP290, CEP41, CEP57, CEP63, CHCHD10, CHD7, CHKB, CHL1, CHMP1A, CHMP2B, CHN1, CHRNA1, CHRNA7, CHRND, CHRNG, CHUK, CIB2, CILK1, CISD2, CLCN2, CLIP2, CLN3, CLN6, CLN8, CLP1,
CLPP, CNTN4, COG1, COG4, COG6, COL11A1, COL18A1, COL2A1, COL4A1, COL4A2, COMT, COQ9, COX15, COX7B, CPAP, CPLANE1, CPS1, CPT2, CRBN, CREBBP, CRH, CRKL, CRPPA, CSF1R, CSPP1,
CTC1, CTCF, CTDP1, CTNNB1, CTNND2, CTNS, CTSC, CTSD, CTSF, CYB5R3, CYFIP1, CYP27A1, CYP2U1, D2HGDH, DACT1, DARS1, DBT, DCHS1, DCX, DDHD2, DDR2, DDX11, DDX59, DGUOK, DHCR24,
DHCR7, DHFR, DIS3L2, DKC1, DLAT, DLD, DLL3, DMPK, DNA2, DNM1L, DNMT1, DOCK6, DOCK7, DOK7, DOLK, DPAGT1, DPM1, DPM2, DPP6, DPYD, DPYS, DYM, DYNC1H1, DYNC2H1, DYNC2I1,
DYNC2I2, DYRK1A, EARS2, ECM1, EFEMP2, EFNB1, EFTUD2, EHMT1, EIF2AK3, EIF2B1, EIF2B2, EIF2B3, EIF2B4, EIF2B5, EIF4G1, ELAC2, ELN, ELOVL4, EMG1, EMX2, EOGT, EP300, EPG5, EPHX1, ERCC1,
ERCC2, ERCC3, ERCC4, ERCC5, ERCC6, ERCC6L2, ERCC8, ERLIN2, ESCO2, ETFA, ETFB, ETFDH, ETHE1, EXOSC3, EXT1, EYA1, EZH2, FA2H, FADD, FAM111A, FAM20C, FANCA, FANCB, FANCC, FANCD2,
FANCE, FANCF, FANCG, FANCI, FANCL, FANCM, FARS2, FAT4, FBN1, FBXL4, FGFR1, FGFR2, FGFR3, FH, FIG4, FKRP, FKTN, FLII, FLVCR2, FMR1, FOXG1, FOXP2, FOXRED1, FRAS1, FREM1,
FREM2, FSHR, FTL, FTO, FUCA1, FUZ, G6PC3, GABRD, GAD1, GALC, GATA4, GATA6, GBA1, GBA2, GBE1, GCM2, GCSH, GDF1, GFM1, GJA1, GJB1, GJB3, GJB4, GJC2, GLB1,
GLDC, GLI2, GLI3, GLUL, GLYCTK, GMPPA, GMPPB, GNAO1, GNAQ, GNAS, GNPAT, GP1BB, GPC3, GPC4, GPSM2, GPX4, GRIP1, GRN, GTF2H5, GTF2I, GTF2IRD1, HARS2, HBA1, HBA2, HCCS,
HCFC1, HDAC4, HDAC8, HEPACAM, HES7, HESX1, HHAT, HIBCH, HIC1, HIRA, HMGB3, HNF1B, HOXD13, HRAS, HSD17B4, HSPD1, HSPG2, HTRA1, HTT, HYCC1, HYLS1, IBA57, IER3IP1, IFIH1, IFT140,
IFT80, IGBP1, IGF1, IGF1R, IKBKG, INPP5E, INSR, JAM3, KANK1, KANSL1, KAT6B, KCNAB2, KCNJ2, KCNQ2, KCNT1, KCTD7, KDM5C, KDM6A, KIF11, KIF2A, KIF5C, KIF7, KIFBP, KIT, KMT2D,
KNL1, KRAS, KRIT1, L1CAM, L2HGDH, LAMA1, LAMA2, LAMB1, LARGE1, LARP7, LARS2, LEMD3, LEPR, LETM1, LFNG, LHX1, LHX3, LHX4, LIAS, LIG4, LIMK1, LINS1, LMNB1, LRP2, LRP5,
LRRK2, LTC4S, LYRM7, MAP2K1, MAP2K2, MAPK1, MAPT, MARS2, MASP1, MBD5, MBTPS2, MCM4, MCOLN1, MCPH1, MECP2, MED12, MED17, MEF2C, MEIS2, MESP2, MFSD8, MGAT2, MGME1, MGP, MID1,
MIPOL1, MIR17HG, MKS1, MLC1, MLH1, MLYCD, MMACHC, MMADHC, MMUT, MOCS1, MOCS2, MOGS, MPC1, MPLKIP, MRPS16, MRPS22, MSH2, MSH6, MT-CO1, MT-CO2, MT-CO3, MT-ND1, MT-ND4, MT-ND5, MT-ND6,
MT-TF, MT-TH, MT-TL1, MT-TQ, MT-TS1, MT-TS2, MT-TW, MTFMT, MTHFR, MTR, MTRFR, MTRR, MUC1, MVK, MYCN, MYH3, MYO5A, MYO7A, NAA10, NAGA, NALCN, NBN, NDE1, NDP, NDUFA1,
NDUFA11, NDUFAF1, NDUFAF2, NDUFAF3, NDUFAF4, NDUFAF5, NDUFB3, NDUFB9, NDUFS1, NDUFS2, NDUFS3, NDUFS4, NDUFS6, NDUFV1, NDUFV2, NEK1, NELFA, NEXMIF, NF1, NFIX, NHEJ1, NHP2, NIN, NIPBL, NOP10,
NOTCH1, NOTCH3, NPC1, NPC2, NPHP1, NR5A1, NSD1, NSD2, NSDHL, NSUN2, NT5C2, NTNG1, NUBPL, OCA2, OCLN, OCRL, OFD1, OPHN1, ORC1, ORC4, ORC6, OTC, OTX2, PAFAH1B1, PAH,
PAK3, PALB2, PANK2, PAX3, PAX6, PC, PCCA, PCCB, PCDH15, PCK1, PCNA, PCNT, PDCD10, PDE8B, PDGFB, PDGFRB, PDHA1, PDHX, PDYN, PDZD7, PEX1, PEX10, PEX11B, PEX12, PEX13,
PEX14, PEX16, PEX19, PEX2, PEX26, PEX3, PEX5, PEX6, PEX7, PGAP1, PGAP2, PGAP3, PHC1, PHF6, PHGDH, PIEZO2, PIGA, PIGL, PIGO, PIGT, PIK3CA, PIK3R2, PLA2G6, PLP1, PMM2,
PMS2, PNKP, PNPO, POC1A, POLG, POLR3A, POMGNT1, POMGNT2, POMK, POMT1, POMT2, POR, PORCN, POU1F1, PPP2R2B, PPT1, PQBP1, PRDM16, PRKN, PRNP, PROKR2, PROP1, PRRX1, PSAP, PSAT1,
PSEN1, PSMB8, PSMC3IP, PTCH1, PTCH2, PTDSS1, PTEN, PTF1A, PTH, PTS, PUF60, PUS1, PYCR1, QARS, QDPR, RAB18, RAB23, RAB3GAP1, RAB3GAP2, RAB40AL, RAD21, RAD50, RAD51C, RAI1, RANBP2,
RAPSN, RARS2, RB1, RBBP8, RBM10, RBM28, RBM8A, RBPJ, RECQL4, RELN, REN, RFC2, RIPK4, RMND1, RNASEH2A, RNASEH2B, RNASEH2C, RNASET2, RNF168, RNF216, RNU4ATAC, ROGDI, RPGRIP1, RPGRIP1L, RPIA,
RPS19, RPS6KA3, RTEL1, RTTN, RUNX2, RXYLT1, SALL1, SAMHD1, SATB2, SC5D, SCN1A, SCO2, SCP2, SDHA, SDHAF1, SEMA3E, SEMA5A, SEPSECS, SERPINI1, SETBP1, SF3B4, SHANK3, SHH, SIL1, SIM1,
SIX3, SIX6, SKI, SLC12A6, SLC16A2, SLC17A5, SLC20A2, SLC25A1, SLC25A13, SLC25A15, SLC25A19, SLC25A22, SLC26A2, SLC29A3, SLC2A1, SLC2A3, SLC33A1, SLC35A2, SLC35A3, SLC35C1, SLC39A4, SLC46A1, SLC52A2, SLC52A3, SLC6A8,
SLC9A6, SLX4, SMAD4, SMARCA2, SMARCA4, SMARCB1, SMARCE1, SMC1A, SMC3, SNAI2, SNAP29, SNCA, SNIP1, SNRPN, SNX3, SOX11, SOX2, SOX3, SP110, SPG11, SPG7, SPR, SPTAN1, SRD5A3, SRPX2,
ST3GAL5, STAMBP, STIL, STT3A, STT3B, STXBP1, SUCLA2, SUCLG1, SUFU, SUMF1, SYNGAP1, SZT2, TAF2, TARS2, TAT, TBC1D20, TBC1D24, TBC1D7, TBCE, TBL2, TBP, TBX1, TBX15, TBX2, TBX4,
TBX6, TCF4, TCTN1, TCTN2, TCTN3, TECPR2, TERC, TERT, TFAP2A, THOC6, TIMM8A, TINF2, TK2, TMCO1, TMEM138, TMEM165, TMEM216, TMEM231, TMEM237, TMEM67, TMEM70, TPP1, TRAPPC11, TRAPPC9, TREM2,
TREX1, TRH, TRMT10A, TRPS1, TSC1, TSC2, TSEN34, TSEN54, TTC19, TTI2, TUBA1A, TUBA8, TUBB, TUBB2A, TUBB2B, TUBB3, TUBB4A, TUBG1, TUBGCP6, TUFM, TWNK, TYMP, TYR, TYROBP, UBE2A,
UBE3A, UBE3B, UBR1, UCHL1, UFD1, UPB1, UPF3B, USB1, USH1C, USH1G, USH2A, VANGL1, VANGL2, VARS2, VAX1, VCP, VIPAS39, VLDLR, VPS13A, VPS13B, VPS33B, VPS53, VRK1, VTI1A, WDPCP,
WDR35, WDR45, WDR62, WDR81, WFS1, WHRN, WNT3, WRAP53, WT1, WWOX, XPA, YARS2, YWHAE, ZBTB16, ZBTB18, ZBTB20, ZC4H2, ZDHHC9, ZEB2, ZFYVE26, ZIC2, ZNF335, ZNF423, ZNF592, ZSWIM6

Gene set: abnormality of forebrain morphology
An abnormality of the forebrain, which has as its parts the telencephalon, diencephalon, lateral ventricles and third ventricle. (Human Phenotype Ontology, HP_0100547)
Link: http://compbio.charite.de/hpoweb/showterm?id=HP:0100547
